Set: Helicoid peripapillary chorioretinal degeneration ORPHA:86813
Species: Homo sapiens
Database: Enrichr library Orphanet Augmented 2021
Set type: genes associated with a disease
Resource: http://www.orphadata.org/

Genes (101):
- AADAT (aminoadipate aminotransferase)
- ADCY6 (adenylate cyclase 6)
- ADGRL2 (adhesion G protein-coupled receptor L2)
- AGAP1 (ArfGAP with GTPase domain, ankyrin repeat and PH domain 1)
- AMOTL2 (angiomotin like 2)
- ANTXR1 (ANTXR cell adhesion molecule 1)
- APBB2 (amyloid beta precursor protein binding family B member 2)
- BCAR1 (BCAR1 scaffold protein, Cas family member)
- CAMSAP2 (calmodulin regulated spectrin associated protein family member 2)
- CAP2 (cyclase associated actin cytoskeleton regulatory protein 2)
- CASKIN2 (CASK interacting protein 2)
- CCN1 (cellular communication network factor 1)
- CCND1 (cyclin D1)
- CD276 (CD276 molecule)
- CDC42BPA (CDC42 binding protein kinase alpha)
- CDR2L (cerebellar degeneration related protein 2 like)
- CHST3 (carbohydrate sulfotransferase 3)
- CLDN12 (claudin 12)
- COL12A1 (collagen type XII alpha 1 chain)
- CTTN (cortactin)
- DAB2IP (DAB2 interacting protein)
- DAG1 (dystroglycan 1)
- DDAH1 (dimethylarginine dimethylaminohydrolase 1)
- DENND2B (DENN domain containing 2B)
- DLG5 (discs large MAGUK scaffold protein 5)
- DOCK1 (dedicator of cytokinesis 1)
- DST (dystonin)
- EGFR (epidermal growth factor receptor)
- ENAH (ENAH actin regulator)
- EPB41L1 (erythrocyte membrane protein band 4.1 like 1)
- EPHA2 (EPH receptor A2)
- ERRFI1 (ERBB receptor feedback inhibitor 1)
- FAT1 (FAT atypical cadherin 1)
- FERMT2 (FERM domain containing kindlin 2)
- FIGN (fidgetin, microtubule severing factor)
- FKBP10 (FKBP prolyl isomerase 10)
- FKBP9 (FKBP prolyl isomerase 9)
- GNA11 (G protein subunit alpha 11)
- GNG12 (G protein subunit gamma 12)
- GPC1 (glypican 1)
- GPX8 (glutathione peroxidase 8 (putative))
- GTF2IRD1 (GTF2I repeat domain containing 1)
- HSPA12A (heat shock protein family A (Hsp70) member 12A)
- KCTD3 (potassium channel tetramerization domain containing 3)
- KIAA1217 (KIAA1217)
- KIRREL1 (kirre like nephrin family adhesion molecule 1)
- KITLG (KIT ligand)
- LAMB1 (laminin subunit beta 1)
- LAMC1 (laminin subunit gamma 1)
- LARP6 (La ribonucleoprotein 6, translational regulator)
- LGR4 (leucine rich repeat containing G protein-coupled receptor 4)
- LIFR (LIF receptor subunit alpha)
- LRIG3 (leucine rich repeats and immunoglobulin like domains 3)
- LRP11 (LDL receptor related protein 11)
- LRP4 (LDL receptor related protein 4)
- LRP6 (LDL receptor related protein 6)
- MAGI1 (membrane associated guanylate kinase, WW and PDZ domain containing 1)
- MID1 (midline 1)
- MPDZ (multiple PDZ domain crumbs cell polarity complex component)
- MYO1B (myosin IB)
- NAV2 (neuron navigator 2)
- NCKAP1 (NCK associated protein 1)
- NR2F2 (nuclear receptor subfamily 2 group F member 2)
- NUAK1 (NUAK family kinase 1)
- PACSIN3 (protein kinase C and casein kinase substrate in neurons 3)
- PARD3 (par-3 family cell polarity regulator)
- PARD3B (par-3 family cell polarity regulator beta)
- PARVA (parvin alpha)
- PCGF2 (polycomb group ring finger 2)
- PFN2 (profilin 2)
- PLS3 (plastin 3)
- PPIC (peptidylprolyl isomerase C)
- PRRG1 (proline rich and Gla domain 1)
- PTK2 (protein tyrosine kinase 2)
- PTPN21 (protein tyrosine phosphatase non-receptor type 21)
- PTPRF (protein tyrosine phosphatase receptor type F)
- PTPRG (protein tyrosine phosphatase receptor type G)
- PTPRU (protein tyrosine phosphatase receptor type U)
- RAI14 (retinoic acid induced 14)
- RBFOX2 (RNA binding fox-1 homolog 2)
- RHBDF1 (rhomboid 5 homolog 1)
- RND3 (Rho family GTPase 3)
- S100A16 (S100 calcium binding protein A16)
- SCARA3 (scavenger receptor class A member 3)
- SH3BP4 (SH3 domain binding protein 4)
- SH3D19 (SH3 domain containing 19)
- SHROOM3 (shroom family member 3)
- SMARCA1 (SNF2 related chromatin remodeling ATPase 1)
- SNX7 (sorting nexin 7)
- SYDE1 (synapse defective Rho GTPase activating protein 1)
- TANC1 (tetratricopeptide repeat, ankyrin repeat and coiled-coil containing 1)
- TEAD1 (TEA domain transcription factor 1)
- TEAD3 (TEA domain transcription factor 3)
- TEAD4 (TEA domain transcription factor 4)
- TENM3 (teneurin transmembrane protein 3)
- TJP1 (tight junction protein 1)
- TUSC3 (tumor suppressor candidate 3)
- UNC13B (unc-13 homolog B)
- WWTR1 (WW domain containing transcription regulator 1)
- YAP1 (Yes1 associated transcriptional regulator)
- ZFYVE9 (zinc finger FYVE-type containing 9)
